Organism: Homo sapiens
Source: Harmonizome dataset COMPARTMENTS Text-mining Protein Localization Evidence Scores
Set type: cellular component
Association: protein-cellular component associations from automated text-mining of biomedical literature
Measurement: association by text-mining

Genes (27):
SELP PPBP PF4 SERPINC1 GP1BA CD40LG F2 MYDGF VWF HSD11B1 CD63 PLA2G10 HDC SCARB2 DKK1 ITGA2B GP6 CD36 SCARB1 PLA2G2A PGF COX5A F5 F8 SELL
SERPINF2 F2R

Set: iridosome
A tissue-specific, membrane-bounded cytoplasmic organelle within which purines crystalize in reflective stacks. Iridosomes are synthesized in iridophore cells and are silver, gold or iridescent in appearance. (Gene Ontology, GO_0043698)
